Organism: Escherichia coli K-12
Source: Gene Ontology annotations
Aspect: molecular function
Evidence codes: IDA direct assay; IEA electronic annotation

Genes annotated directly (1):
- pptA (tautomerase PptA): enables, IDA PMID:12356301; IEA

Further genes annotated to more specific terms (2):
- fumA (fumarase A)
- ycgM (oxaloacetate tautomerase)

GO term: intramolecular oxidoreductase activity, interconverting keto- and enol-groups
Catalysis of an oxidation-reduction (redox) reaction in which the hydrogen donor and acceptor, which is a keto- or an enol-group, are the same molecule, and no oxidized product appears.
Identifier: GO:0016862
Synonyms: intramolecular isomerase activity, interconverting keto- and enol-groups
Parent terms: is a intramolecular oxidoreductase activity
Child terms with annotated genes: oxaloacetate tautomerase activity (2)
